Organism: Homo sapiens
Source: Harmonizome dataset COMPARTMENTS Curated Protein Localization Evidence Scores
Set type: cellular component
Association: protein-cellular component associations by integrating evidence from manual literature curation
Measurement: association by literature curation

Genes (7):
- MACROH2A1 (macroH2A.1 histone)
- EED (embryonic ectoderm development)
- PHC1 (polyhomeotic homolog 1)
- RNF2 (ring finger protein 2)
- PCGF2 (polycomb group ring finger 2)
- SUZ12 (SUZ12 polycomb repressive complex 2 subunit)
- RING1 (ring finger protein 1)

Set: sex chromatin
Chromatin that is part of a sex chromosome. (Gene Ontology, GO_0001739)
